Organism: Rattus norvegicus
Source: Alliance of Genome Resources disease annotations
Evidence codes: IEA electronic annotation; IMP mutant phenotype

Associated genes (6):
- Naga (alpha-N-acetylgalactosaminidase): implicated via orthology, IEA based on gana-1 (Cel)
- Il1a (interleukin 1 alpha): implicated via orthology, IEA based on IL1A (Hsa)
- Vdr (vitamin D receptor): implicated via orthology, IEA based on VDR (Hsa)
- Agt (angiotensinogen): implicated via orthology, IEA based on AGT (Hsa)
- Gla (galactosidase, alpha): implicated, IMP (Gla<em2Mcwi>) PMID:29563343; IMP (Gla<em2Mcwi>) PMID:34320241; IMP (Gla<em2Mcwi>) PMID:34541380; 5 more | implicated via orthology, IEA based on GLA (Hsa), Gla (Mmu), gana-1 (Cel)
- Ace (angiotensin I converting enzyme): implicated via orthology, IEA based on ACE (Hsa)

Disease: Fabry disease
A sphingolipidosis that is characterized by the buildup of globotriaosylceramide in the body's cells and has material basis in X-linked inherited mutations in the GLA gene, encoding alpha-galactosidase A, on chromosome Xq22.
Identifier: DOID:14499
Synonyms: alpha galactosidase A deficiency; alpha galactosidase A deficiency disease; alpha galactosidase deficiency; Anderson-Fabry disease; angiokeratoma corporis diffusum; angiokeratoma diffuse
Parent terms: is a X-linked monogenic disease; is a brain small vessel disease; is a sphingolipidosis
